Organism: Homo sapiens
Source: Harmonizome dataset NURSA Protein Complexes
Set type: protein complex
Association: protein-protein complex associations by identification of protein in complex recovered using IP-MS
Measurement: protein complex by immuno-precipitation followed by mass spectrometry

Genes (280):
HLTF, CORO1C, SRP14, EIF2S1, UBA52, PSPC1, AHCTF1, GTF2H4, ECT2, SNRPN, RPRD2, ELOA, RUVBL2, SUPT5H, DNTTIP1, TRERF1, GTF3C5, HNRNPA3, MSH6, SYMPK, XPO4, TUBA3E, DNAH10, GATAD2A, FBL,
EXO1, DCD, SMARCC2, TAF10, RFC3, RXRB, SLTM, PRPF6, HNRNPH3, DDX23, CNOT3, INO80E, PCBP1, TPX2, UTP15, POLB, CSNK2B, SNRPD2, B3GLCT, DDX47, SEPTIN9, CRBN, NUMA1, CHERP, RABGAP1,
DDX52, MKI67, FUS, RAVER1, GTF2H1, CCT7, PATL1, ROCK1, CSNK2A1, MATR3, SP1, CHD8, DDX17, PWP2, RFC4, WDR3, GTSE1, POLR1C, NSD3, TRAFD1, POLR1E, DHX15, COIL, WDR36, HNRNPM,
EIF4A2, HNRNPH2, WIZ, DSP, DDX21, RRM2B, ARHGEF2, TOP2B, SUPT16H, HNRNPU, UIMC1, CNOT1, TTK, HDAC2, FLYWCH1, SMARCA4, POLDIP3, FLNA, EIF3K, RAD50, PRKDC, CCT2, WDR5, ALYREF, CLASP1,
PDHX, XRCC5, DDX54, H2BC10, REV1, TICRR, PNO1, PSMB5, XRCC6, C4B, HSPA8, HSP90AB1, PRPF8, DDX3Y, NUP107, DIDO1, SF3B3, DLAT, TRIM28, SRP68, EEF1A1, LDHA, NOLC1, KIF22, PPP1R10,
MDC1, RARS1, HDAC1, TOP1, GTF3C3, ANLN, XRCC1, TRIP13, DDX3X, NFATC2IP, RRM2, CACYBP, U2AF2, POLR2H, CPSF1, EIF4A3, KIF23, DDX19A, SF3B1, POLR2E, TUBA1B, PIAS2, FHL3, PRPF19, RBBP5,
ACTB, SFPQ, SMU1, FIP1L1, RFC5, POLR1G, SRRM1, INO80, YWHAB, SNRNP200, COPZ1, ETFA, KHDRBS1, RPLP0, RBM10, RANGAP1, HNRNPF, RFC2, ETFB, U2SURP, DHX9, GCN1, RPS8, OGT, MIDEAS,
RPS3, TRIM21, NUP153, TOX4, TAF4, SF3B2, POLR1A, CLASP2, NONO, ACTR5, HSPA1L, ACTG2, USP39, NCOR1, PRPF31, HNRNPA1, DHX38, VIM, TUBB, NUP133, EFTUD2, TUBB2A, C12orf57, ZBTB21, HSPA1B,
HSP90AA1, KMT2A, RUVBL1, INTS1, PSMB1, BYSL, HEATR1, PSMA7, CCAR2, NOP58, TOP2A, FNBP4, PTBP1, RFX5, PCBP2, PHF8, TBL3, CBX8, RBM23, ELOB, HNRNPK, DDX5, ERH, RACGAP1, PDS5A,
KIFC1, CSNK2A2, SNRPD1, GPATCH4, QSER1, GTF2I, HNRNPA2B1, DBF4, DDX56, HSPA6, NOP56, SRP72, ATAD5, HSPA2, NOP10, CDC5L, PKP3, PRPF40A, UCHL5, H4C16, ACTC1, POLR1B, EPRS1, HNRNPR, ROCK2,
U2AF1, NHP2, HSPA5, MTA2, TARDBP, GTF3C1, RBM25, RIF1, SNRNP40, TUBB4B, ELOC, BLM, ABCA13, CDCA5, RBM39, DDB1, TUBB6, DDX46, RFC1, PPP1CB, EWSR1, KIF2C, HCFC1, PUF60, ACTG1,
KPNA1, TCOF1, PARP1, WDR82, UBTF

Gene set: BL6238 (TRERF1)
